Phenotype: melanin biosynthetic process
Species: Danio rerio
Database: ZFIN single-gene phenotypes, by affected structure or process
Description: The chemical reactions and pathways resulting in the formation of melanins, pigments largely of animal origin. High molecular weight polymers of indole quinone, they are irregular polymeric structures and are divided into three groups: allomelanins in the plant kingdom and eumelanins and phaeomelanins in the animal kingdom.
Identifier: GO:0042438
Synonyms: melanin anabolism; melanin biosynthesis; melanin formation; melanin synthesis
Parent terms: is a melanin metabolic process; is a secondary metabolite biosynthetic process; is a pigment biosynthetic process; is a phenol-containing compound biosynthetic process
Child terms with annotated genes: melanin biosynthetic process from tyrosine (1)
Aspect: biological process

Genes whose perturbation gives this phenotype (20):
- bry: (arrested) bry<tm111/tm111> ZDB-PUB-970210-32
- clocka (clock circadian regulator a): (rhythm quality) AB + MO1-clocka ZDB-PUB-130402-4
- led: (arrested) led<ts32/ts32> ZDB-PUB-970210-32
- lnd: (delayed) lnd<tf21a/tf21a> ZDB-PUB-970210-32
- mrd: (arrested) mrd<tn215/tn215> ZDB-PUB-970210-32; (arrested) mrd<tk68b/tk68b> ZDB-PUB-970210-32; (arrested) mrd<tj204/tj204> ZDB-PUB-970210-32; 4 more
- nkl: (arrested) nkl<tm40/tm40> ZDB-PUB-970210-32
- pew: (arrested) pew<tm79b/tm79b> ZDB-PUB-970210-32
- slc24a5 (solute carrier family 24 member 5): (arrested) slc24a5<tg271/tg271> ZDB-PUB-970210-32; (arrested) slc24a5<ty213/ty213> ZDB-PUB-970210-32
- slc45a2 (solute carrier family 45 member 2): (arrested) slc45a2<tf31/tf31> ZDB-PUB-970210-32; (arrested) slc45a2<ti9/ti9> ZDB-PUB-970210-32; (arrested) slc45a2<tj20e/tj20e> ZDB-PUB-970210-32; 4 more
- sltn: (delayed) sltn<tg208/tg208> ZDB-PUB-970210-32
- tdo: (delayed) tdo<tv60a/tv60a> ZDB-PUB-970210-32; (delayed) tdo<tq277/tq277> ZDB-PUB-970210-32; (delayed) tdo<tm267e/tm267e> ZDB-PUB-970210-32; 7 more
- trpm7 (transient receptor potential cation channel, subfamily M, member 7): (disrupted) trpm7<b508/b508> ZDB-PUB-070302-2; (delayed) trpm7<tz310c/tz310c> ZDB-PUB-970210-32
- tyr (tyrosinase): (arrested) tyr<tm118/tm118> ZDB-PUB-970210-32; (decreased occurrence) WT + CRISPR8-tyr ZDB-PUB-180913-27; (arrested) tyr<ty79/ty79> ZDB-PUB-970210-32; 4 more
- unm_tc218: (delayed) unm_tc218<tc218/tc218> ZDB-PUB-970210-32
- unm_ti201: (delayed) unm_ti201<ti201/ti201> ZDB-PUB-970210-32
- unm_ti205: (arrested) unm_ti205<ti205/ti205> ZDB-PUB-970210-32
- unm_to253: (delayed) unm_to253<to253/to253> ZDB-PUB-970210-32
- unm_tt249: (arrested) unm_tt249<tt249/tt249> ZDB-PUB-970210-32
- unm_tv201: (arrested) unm_tv201<tv201/tv201> ZDB-PUB-970210-32
- unm_tz249: (arrested) unm_tz249<tz249/tz249> ZDB-PUB-970210-32
